Organism: Homo sapiens
Source: Harmonizome
Chemical ligand-receptor interactions curated by experts

## 3-azageranylgeranyl diphosphate
Genes: GGPS1

## (2S 4R 5S 6S)-2-[(4S 5R)-4-(acetyloxy)-5-benzyl-3-methylidenehexyl]-2-carbamoyl-4-({[(2E 4S 6S)-4 6-dimethyloct-2-enoyl]oxy}methyl)-5-hydroxy-1 3-dioxane-4 5 6-tricarboxylic acid
Genes: FDFT1

## [125I]d(CH2)5[D-Ile2 Val4 Tyr-NH29]AVP
Genes: AVPR2

## 5-oxo-1-2-4-oxadiazol biphenyl
Genes: AGTR1

## (3R 5R)-7-[4-(4-fluorophenyl)-2 5-dimethyl-1-phenyl-1H-pyrrol-3-yl]-3 5-dihydroxyheptanoate
Genes: HMGCR

## alpha1-proteinase inhibitor
Genes: ELANE

## α5IA
Genes: GABRA1, GABRA2, GABRA3, GABRA5

## trans-3-ACPBPA
Genes: GABRR1, GABRR2, GABRR3

## (E)-ethylidene({[3-(prop-2-en-1-yl)-4-{3-[(propan-2-yl)amino]propoxy}phenyl]methoxy})amine
Genes: FDFT1

## α-conotoxin GI
Genes: CHRNA1

## α-conotoxin TxIA
Genes: CHRNA3, CHRNA5

## 7α-NHEt-ginkgolide B
Genes: PTAFR

## ω-agatoxin IVA
Genes: CACNA1A

## d(CH2)5[D-Ile2 Ile4 Ala-NH29]AVP
Genes: AVPR1A, AVPR1B, AVPR2

## ivabradine
Genes: HCN1, HCN2, HCN3, HCN4

## (6R 7R)-1-[(4S 5R)-4-(acetyloxy)-5-benzyl-3-methylidenehexyl]-4 7-dihydroxy-6-[(11-phenoxyundecanoyl)oxy]-2 8-dioxabicyclo[3.2.1]octane-3 4 5-tricarboxylic acid
Genes: FDFT1

## (-)-trans-H2-PAT
Genes: HRH1

## R 914
Genes: BDKRB1

## cholesterol sulphate
Genes: RORA

## cholesterol
Genes: RORA

## {2-[dodecyl(methyl)amino]-1-phosphonoethyl}phosphonic acid
Genes: GGPS1

## auranofin
Genes: TRPA1

## (3R 5R)-7-[5-(3-fluorophenyl)-1-(4-fluorophenyl)-4-oxo-3-(propan-2-yl)-3H 4H 5H-pyrrolo[2 3-c]quinolin-2-yl]-3 5-dihydroxyheptanoate
Genes: HMGCR

## trans-cinnamoyl-LIGRLO [N-[3H]propionyl]-NH2
Genes: F2RL1

## 3-[2-(4-phenylphenyl)ethynyl]-1-azabicyclo[2.2.2]octan-3-ol
Genes: FDFT1

## R3(BΔ23-27)R/I5 chimeric peptide
Genes: RXFP3, RXFP4

## N-acetyl-4-benzoquinoneimine
Genes: TRPA1

## PSB-0739
Genes: P2RY12

## α-conotoxin RgIA
Genes: CHRNA10, CHRNA9

## α-conotoxin MII
Genes: CHRNA3, CHRNA5, CHRNA6


Collection: Guide to Pharmacology Chemical Ligands of Receptors
